# regulation of translational initiation

Organism: Pseudomonas aeruginosa PAO1
Source: Gene Ontology annotations
Aspect: biological process
Evidence codes: IBA biological aspect of ancestor

Any process that modulates the frequency, rate or extent of translational initiation.

Genes annotated directly (1):
- PA0168 (hypothetical protein): involved in, IBA

Further genes annotated to more specific terms (1):
- rsmA (carbon storage regulator)

Identifier: GO:0006446
Parent terms: is a regulation of translation
Regulates: regulates translational initiation
Child terms with annotated genes: negative regulation of translational initiation (1); positive regulation of translational initiation (1)
